Organism: Saccharomyces cerevisiae S288C
Source: Alliance of Genome Resources disease annotations
Evidence codes: IEA electronic annotation

Associated genes (4):
- DUN1 (serine/threonine protein kinase DUN1): implicated via orthology, IEA based on CHEK2 (Hsa)
- HNT2 (bis(5'-adenosyl)-triphosphatase): marker via orthology, IEA based on FHIT (Hsa)
- MLH1 (mismatch repair ATPase MLH1): marker via orthology, IEA based on MLH1 (Hsa)
- MSH2 (mismatch repair ATPase MSH2): marker via orthology, IEA based on MSH2 (Hsa)

Further genes annotated to more specific terms (2):
- SCH9 (serine/threonine protein kinase SCH9)
- MIH1 (putative tyrosine protein phosphatase MIH1)

Disease: vulvar disease
A female reproductive system disease that is located in the vulva.
Identifier: DOID:2059
Synonyms: vulvar diseases
Parent terms: is a female reproductive system disease
Child terms with annotated genes: Vulvar Neoplasms (2)
